Organism: Mus musculus
Source: Alliance of Genome Resources disease annotations
Evidence codes: IEA electronic annotation

Associated genes (1):
- Lmna (lamin A): implicated via orthology, IEA based on LMNA (Hsa)

Disease: restrictive dermopathy 2
A restrictive dermopathy that has material basis in heterozygous mutation in the LMNA gene on chromosome 1q22.
Identifier: DOID:0070370
Synonyms: lethal restrictive dermopathy 2; RSDM2
Parent terms: is a restrictive dermopathy
